Gene list: pigment granule
Species: Homo sapiens
Database: Harmonizome dataset LOCATE Curated Protein Localization Annotations
Description: A small, subcellular membrane-bounded vesicle containing pigment and/or pigment precursor molecules. Pigment granule biogenesis is poorly understood, as pigment granules are derived from multiple sources including the endoplasmic reticulum, coated vesicles, lysosomes, and endosomes. (Gene Ontology, GO_0048770)
Link: http://locate.imb.uq.edu.au/searchpages/HumanGO:0048770.shtml
Set type: cellular component
Association: protein-cellular component associations from low-throughput or high-throughput protein localization assays
Measurement: association by data aggregation

Genes (44):
- ADCY3 (adenylate cyclase 3)
- ANXA2 (annexin A2)
- ANXA6 (annexin A6)
- ATP1A1 (ATPase Na+/K+ transporting subunit alpha 1)
- ATP1B3 (ATPase Na+/K+ transporting subunit beta 3)
- ATP6V1B2 (ATPase H+ transporting V1 subunit B2)
- ATP6V1G2 (ATPase H+ transporting V1 subunit G2)
- CALU (calumenin)
- CANX (calnexin)
- CAPG (capping actin protein, gelsolin like)
- CCT4 (chaperonin containing TCP1 subunit 4)
- CHKA (choline kinase alpha)
- CLTC (clathrin heavy chain)
- CNP (2',3'-cyclic nucleotide 3' phosphodiesterase)
- CTSB (cathepsin B)
- CTSD (cathepsin D)
- DCT (dopachrome tautomerase)
- DYNC1H1 (dynein cytoplasmic 1 heavy chain 1)
- ERP29 (endoplasmic reticulum protein 29)
- FASN (fatty acid synthase)
- GANAB (glucosidase II alpha subunit)
- GPNMB (glycoprotein nmb)
- MMP14 (matrix metallopeptidase 14)
- MYH11 (myosin heavy chain 11)
- PDCD6IP (programmed cell death 6 interacting protein)
- PDIA3 (protein disulfide isomerase family A member 3)
- PDIA4 (protein disulfide isomerase family A member 4)
- PDIA6 (protein disulfide isomerase family A member 6)
- PMEL (premelanosome protein)
- PPIB (peptidylprolyl isomerase B)
- PRDX1 (peroxiredoxin 1)
- RAB27A (RAB27A, member RAS oncogene family)
- RAB35 (RAB35, member RAS oncogene family)
- SEC22B (SEC22 homolog B, vesicle trafficking protein)
- SERPINF1 (serpin family F member 1)
- SLC1A5 (solute carrier family 1 member 5)
- SLC3A2 (solute carrier family 3 member 2)
- STOM (stomatin)
- SYNGR1 (synaptogyrin 1)
- SYPL1 (synaptophysin like 1)
- SYTL2 (synaptotagmin like 2)
- TYRP1 (tyrosinase related protein 1)
- YWHAB (tyrosine 3-monooxygenase/tryptophan 5-monooxygenase activation protein beta)
- YWHAZ (tyrosine 3-monooxygenase/tryptophan 5-monooxygenase activation protein zeta)
